Gene set: MYO5A
Species: Homo sapiens
Database: Harmonizome dataset Pathway Commons Protein-Protein Interactions
Description: myosin VA (heavy chain 12, myoxin). This gene is one of three myosin V heavy-chain genes, belonging to the myosin gene superfamily. Myosin V is a class of actin-based motor proteins involved in cytoplasmic vesicle transport and anchorage, spindle-pole alignment and mRNA translocation. The protein encoded by this gene is abundant in melanocytes and nerve cells. Mutations in this gene cause Griscelli syndrome type-1 (GS1), Griscelli syndrome type-3 (GS3) and neuroectodermal melanolysosomal disease, or Elejalde disease. Multiple alternatively spliced transcript variants encoding different isoforms have been reported, but the full-length nature of some variants has not been determined. [provided by RefSeq, Dec 2008] (NCBI Entrez Gene Database, 4644)
Link: http://www.ncbi.nlm.nih.gov/gene/4644
Set type: interacting protein
Association: protein-protein associations from low-throughput or high-throughput protein-protein interaction data
Measurement: association by data aggregation

Genes (72):
ACTA1, AKT2, ANP32A, ANP32B, BMF, CALM1, CGGBP1, DLGAP1, DYNLL1, DYNLL2, EEF1A1, EEF1A1P5, EEF1A2, EXOC1, EXOC2, EXOC3, EXOC4, EXOC5, EXOC6, EXOC7, EXOC8, FBXO25, FMR1, GRIA1, GRIA2,
H3-3A, H3-4, H3-5, H3C15, H3C2, H4C6, HGS, HNRNPL, HNRNPU, INS, KLHL7, KPNA1, KPNA5, KPNA6, KPNB1, MLPH, MYC, MYL6B, MYO1C, MYO5C, NEFL, NUP153, PAN2, POM121, PPAN,
PRPH, PURA, RAB11A, RAB27A, RALA, RPS27, RPS27L, SHANK2, SIRT7, SLC25A3, SMAD2, SMARCA4, SMARCC2, SMARCE1, SPOP, STAU1, TRIM2, TRIM3, TUBA1C, TUBB, UBC, USP9X
